Set: NSML(WBbt:0004457)
Species: Caenorhabditis elegans
Database: WormEnrichr library Anatomic Associations WormBase 2018
Set type: genes associated with an anatomical structure

Genes (50):
aho-3, bas-1, cat-1, cat-4, ced-3, ceh-2, ceh-34, dkf-1, dkf-2, dop-3, eat-4, flp-4, goa-1, gpla-1, hst-3.1, ins-1, mgl-1, mgl-2, mgl-3, mig-10, mod-5, mpz-1, ncam-1, nlp-13, nlp-18,
nlp-19, nlp-3, npr-6, ntc-1, pfk-1.1, plr-1, ptps-1, qdpr-1, rig-3, rig-6, scd-2, ser-2, ser-4, spp-12, srab-4, tbx-2, tph-1, tsp-17, ttx-3, twk-46, tyra-2, unc-103, unc-47, unc-86, unc-9
